# TSC22D3

Organism: Homo sapiens
Source: Enrichr library Enrichr Submissions TF-Gene Coocurrence
Set type: genes that most often occur with a transcription factor in gene lists submitted by users
Resource: http://amp.pharm.mssm.edu/Enrichr

Genes (299):
IGFBP4, S100A10, ETS2, NCOA3, VSIG2, SOCS2, PCK2, ADGRE5, TNFAIP3, FHL1, CLU, LPIN1, FOXO3, TIPARP, GBP2, PNRC1, XBP1, HES1, CRIP1, ID2, ERRFI1, ARL4C, EIF1, SLC38A2, SOCS3,
COLEC11, B2M, CCNG2, ALDH1A1, CCN1, ATP1B1, CRYAB, S100A6, LITAF, SLC7A5, VIM, PSAP, TUBA1A, SERPINB8, CD44, CTSB, CCL2, CSRNP1, LDHA, CTSH, PDPK1, BTG2, C3, TGFBR2, BCL6,
KLF4, DDR2, SERPINE1, DUSP5, PTGS2, PRNP, CAV1, RGS2, JUN, CCND1, TGFBI, SLC7A11, RGCC, BHLHE40, PIK3R1, HSPB1, ZFP36, MRPS12, SAT1, SDC4, DNAJB9, TIMP3, ODC1, BNIP3L, SLC3A2,
FTH1, PER1, EGR2, NR4A1, ACTB, PHLDA1, DUSP1, SLC2A1, TENT5A, MTHFD2, PMP22, GPX3, CSTB, ARID5B, H1-0, CEBPD, CDKN1A, MLF2, ITM2B, VEGFA, RAB31, GDF15, COL1A1, CD9, ICAM1,
CTDSP2, BTG1, CA2, FKBP5, PLIN2, PMAIP1, HMGCS1, PXDN, PIM1, NIBAN1, LGMN, MAFB, PIK3IP1, NFKBIA, ZFP36L1, ALDH2, MEF2C, DPYSL2, SESN1, ISG20, MCL1, NR4A2, CTSS, GSN, IFITM3,
PDK4, PHGDH, ACSL1, SPP1, GADD45G, CXCL2, TRIB1, RND3, LRIG1, CHAC1, NUPR1, GADD45B, BNIP3, BIRC3, DNAJB1, TNS1, SQSTM1, CIRBP, ANGPTL4, ADAMTS1, RHOB, SELENOP, ATF4, DBP, IER3,
KLF2, AHNAK, PFKFB3, SLC40A1, ARHGDIB, PRSS23, MXD1, CCND2, FN1, CXCL10, SLC1A4, CD74, EGR1, APOE, CST3, S100A4, CTSD, SGK1, NR3C1, HMGB2, GABARAPL1, IGFBP3, TSC22D1, S100A8, MYC,
HERPUD1, ZFP36L2, SPARC, KLF6, CITED2, CXCL12, SERPINE2, PLK2, LGALS1, IRF1, NFKBIZ, MKNK2, TRIB3, DLC1, ID1, AURKB, IFITM2, NDRG1, KLHL24, FBXO32, ASNS, FADS1, PRG2, EMP1, CORO1A,
ZBTB16, STAT1, HECA, G0S2, MYLIP, PLAC8, ETS1, PSAT1, UBC, CYP1B1, GPNMB, KLF10, PLPP3, H1-2, CXCR4, HMOX1, EPAS1, HSPA1A, MAFF, DUSP6, CKB, TXNIP, CREBRF, MYADM, TINAGL1,
JUNB, IFITM1, CDKN1B, UCP2, VCAN, ITM2C, CCN2, DDIT3, POLR1G, YPEL3, ADM, ANXA2, MT2A, CD55, CCL5, SRGN, MRTFA, HOOK2, IGFBP5, THBS1, TIMP1, HSPA8, INSIG1, DDIT4, SOX4,
HTRA1, NEDD9, CEBPB, FOSB, SOD2, DHRS3, ATF3, NFIL3, ANXA1, PPP1R15A, PDE4B, LGALS3BP, PDCD4, TOB1, IFIT3, CAT, GLUL, LGALS3, MGP, KLF9, HSPA5, NAMPT, IRS2, PTP4A3, TPM1,
SORL1, ARRDC3, LAPTM5, DUSP4, FOSL2, CSRP1, GADD45A, SOAT2, ADRB2, IER2, FOS, GRN, SMIM29, LY6E, LDLR, JUND, TGM2, GLRX, YPEL5, ABCA1, SLC2A3, S1PR1, ID3, TIMP2
